Lymphoblastoid BTO:0000773 X128.126 HM68.GM19200
Homo sapiens, Enrichr library ProteomicsDB 2020

Set type: proteins with high abundance in a cell line or tissue by mass spectrometry
Resource: https://www.proteomicsdb.org/

Genes (153):
ABCE1, ACAA1, ACTR2, ADAT1, AHDC1, AP3M1, ARC, ARF3, ARHGAP39, ARL6IP6, ARPC2, BARD1, BCL7B, BCOR, BLVRA, CASC3, CASZ1, CBFA2T2, CD40, CD53, CHMP4A, CIZ1, CNOT8, COMMD10, COPZ1,
CRYM, CRYZ, CSPP1, DESI1, DNAJC17, EEFSEC, EIF3H, ENSA, EPC1, EVI5, FAAP100, FAS, FBXO11, FCER1G, FCER2, FDXR, FEN1, FNBP1, GBE1, GBP1, GPR15, GPSM3, GRHPR, GSTM1, GTF2IRD1,
HCLS1, HLA-DRA, HSF1, HVCN1, IFI16, IGHA1, IGLL5, ITGB8, JCHAIN, KDM6A, KHNYN, LACTB, LARP6, LATS1, LMAN1, LMTK2, LSM2, LSP1, LYST, MANSC1, MAP2K1, MAPK8, MAPK9, MAX, MT-ATP8,
MT-ND5, NAT1, NDEL1, NDUFA3, NDUFB11, NDUFC1, NHP2, NOLC1, NT5DC4, NUDCD2, NUDT12, OXCT1, PDHA1, PGGT1B, PHF12, PHF21A, PHPT1, PLCG2, PLXNA2, POLI, PPIE, PSMA4, PSMB8, PSME1, RAB1A,
RBM39, REST, RFTN1, RGL2, RHOA, RNF115, RPL35A, RPL37A, RPUSD4, RTN1, SAFB, SEC23IP, SEMA7A, SENP6, SIK2, SLAMF7, SLC2A6, SNRPC, SNX14, SREBF2, SRP54, STARD13, SYNGR2, TAPBP, TBX3,
TERF2, TFEB, TIAL1, TIFA, TM7SF3, TMEM11, TNFAIP3, TNRC18, TNRC6C, TPCN1, TRERF1, TREX1, TTC21B, TXNL4A, UBE2J2, UBE2L6, UBE2M, UFC1, USP10, USP40, VDAC3, VTA1, WARS1, WIPI2, YBEY,
ZBTB2, ZFHX3, ZNHIT2
